Structure: larval abdominal 1 lch5 neuron
Species: Drosophila melanogaster
Database: Alliance of Genome Resources curated wild-type expression
Description: Any larval abdominal lch5 neuron (FBbt:00002019) that has its soma located in some larval abdominal segment 1 (FBbt:00001748).
Identifier: FBbt:00002378
Parent terms: is a larval abdominal 1 neuron; is a larval abdominal lch5 neuron

Genes expressed here (1):
- Dnaaf3 (Dynein axonemal assembly factor 3): (embryonic stage, in situ reporter) PMID:34553759
